Organism: Homo sapiens
Source: Enrichr library Rummagene signatures
Set type: gene sets mined from supplementary tables of open-access papers
Resource: https://rummagene.com/

Labelled up (26):
PLIN2, SLC7A8, MCC, ST6GALNAC2, ADRA2C, OLFML2B, TMEM37, SNCA, EMILIN2, PCDH19, ASPN, HOMER1, IL1R1, RETREG1, SPARCL1, LCP1, CD68, AHNAK2, IGF1, SPSB1, CRISPLD2, TSKU, ACSL1, FBXO32, ULK4,
PMP22

Gene list: PMC7299312-pgen.1008601.s013.xlsx-NUP UP All treatments-Unnamed 5
Study: PMC7299312
